Disease: congenital muscular dystrophy-dystroglycanopathy type A13
Species: Drosophila melanogaster
Database: Alliance of Genome Resources disease annotations
Description: A congenital muscular dystrophy-dystroglycanopathy type A that has material basis in homozygous or compound heterozygous mutation in B4GAT1 on 11q13.2.
Identifier: DOID:0111238
Synonyms: congenital muscular dystrophy-dystroglycanopathy with brain and eye anomalies type A13; MDDGA13; muscular dystrophy-dystroglycanopathy (congenital with brain and eye anomalies), Type A, 13; Walker-Warburg syndrome or muscle-eye-brain disease, B3GNT1-related; Walker-Warburg syndrome or muscle-eye-brain disease, B4GAT1-related; Walker-Warburg syndrome or muscle-eye-brain disease, B4GNT1-related
Parent terms: is a congenital muscular dystrophy-dystroglycanopathy type A
Evidence codes: IEA electronic annotation

Associated genes (2):
- CG15483 (uncharacterized protein): implicated via orthology, IEA based on B4GAT1 (Hsa)
- CG3253 (uncharacterized protein): implicated via orthology, IEA based on B4GAT1 (Hsa)
